# phosphopantetheine binding

Organism: Candida dubliniensis CD36
Source: Gene Ontology annotations
Aspect: molecular function
Evidence codes: IEA electronic annotation

Binding to phosphopantetheine, the vitamin pantetheine 4'-(dihydrogen phosphate).

Genes annotated directly (1):
- LYS2 (L-aminoadipate-semialdehyde dehydrogenase): enables, IEA

Identifier: GO:0031177
Parent terms: is a vitamin binding; is a anion binding; is a modified amino acid binding; is a sulfur compound binding
